# Apoptosis

Organism: Rattus norvegicus
Source: Wikipathways, Enrichment Map gene sets

Genes (57):
Akt1, Bad, Bak1, Bax, Bcl2l11, Bcl2l2, Bid, Birc5, Bnip3l, Casp2, Casp3, Casp7, Casp9, Chuk, Dffa, Dffb, Diablol1, Fadd, Fas, Faslg, Hells, Igf1, Igf1r, Igf2, Ikbkb,
Ikbkg, Irf1, Irf2, Irf3, Irf4, Irf5, Irf6, Irf7, Jun, Lta, Map2k4, Map3k1, Mapk10, Mdm2, Nfkb1, Nfkbia, Nfkbib, Pik3r1, Pmaip1, Prf1, Rela, Ripk1, Tnfrsf10b, Tnfrsf1a, Tnfrsf1b,
Tnfrsf25, Tp53, Tp63, Tp73, Tradd, Traf2, Traf3

Identifier: WP1290
